Organism: Xenopus tropicalis
Source: Gene Ontology annotations
Aspect: biological process
Evidence codes: IBA biological aspect of ancestor; IEA electronic annotation

Genes annotated directly (3):
- hus1 (HUS1 checkpoint clamp component): acts upstream of or within, IEA
- polh (polymerase (DNA directed), eta): involved in, IBA
- rnf168 (ring finger protein 168, E3 ubiquitin protein ligase): acts upstream of or within, IEA

Further genes annotated to more specific terms (76):
aanat, abraxas1, atm, aurkb, babam1, babam2, brcc3, cabp1, cabp2, cabp4, cops9, crip1, cry1, cry2, cry4, cul4a, ddb2, dtl, eif2s1, ercc1, ercc4, ercc5, ercc8, foxb1, gna11,
gnaq, gnat1, gpr21, gpr52, gpr88, inip, LOC100144974, LOC100489056, LOC100495677, LOC100497987, mta1, nabp2, opn1lw, opn1sw, opn1sw2, opn3, opn4, opn4b, opn5, opn6a, opn7a, opn7b, opn8, opnpl [provisonal], opnpp,
opnpt, pclaf, per1, per2, per3, pold3, rad9a, rad9b, rbx1, rgr, rgs9bp, rhno1, rho, rnf8, rrh, sprtn, ticrr, tmtopn2, tmtopnb, tmtops, uimc1, uvssa, XB5887600, xpa, xrcc4,
xrcc6

GO term: response to radiation
Any process that results in a change in state or activity of a cell or an organism (in terms of movement, secretion, enzyme production, gene expression, etc.) as a result of an electromagnetic radiation stimulus. Electromagnetic radiation is a propagating wave in space with electric and magnetic components. These components oscillate at right angles to each other and to the direction of propagation.
Identifier: GO:0009314
Synonyms: response to electromagnetic radiation stimulus; response to radiation stimulus
Parent terms: is a response to abiotic stimulus
Child terms with annotated genes: response to light stimulus (61); response to ionizing radiation (17); cellular response to radiation (39)
